hereditary spherocytosis type 4
Mus musculus, Alliance of Genome Resources disease annotations

A hereditary spherocytosis that has material basis in an autosomal dominant mutation of the SLC4A1 gene on chromosome 17q21.31.

Identifier: DOID:0110919
Synonyms: hereditary spherocytosis 4; HS4; SPH4; spherocytosis type 4
Parent terms: is a autosomal dominant disease; is a hereditary spherocytosis
Evidence codes: IEA electronic annotation; TAS traceable author statement

Associated genes (1):
- Slc4a1 (solute carrier family 4 (anion exchanger), member 1): implicated, TAS (Slc4a1<wan>) PMID:15070709 | implicated via orthology, IEA based on SLC4A1 (Hsa)
